Gene group: Enzymes (ENZ) (part 1 of 2)
Species: Drosophila melanogaster
Database: FlyBase gene groups
Identifier: FBgg0001715
Child terms with annotated genes: Transferases (TRFS) (1249); Oxidoreductases (OXR) (556); Isomerases (ISO) (249); Lyases (LYA) (132); Translocases (TRNL) (107); Ligases (LIG) (128); Hydrolases (HYD) (1409)

Transferases (TRFS) (1249):
Set8, sit, CG9458, dgrn, CG3106, GstD6, Ugt301D1, CG3793, Cmtr1, Smyd4-1, Agpat3, jhamt, hiw, Prp4k, nmdyn-D7, CG8188, Cdk4, Ubc4, Dhps, CG10562, Zdhhc8, CG7135, Pitslre, Ugt302K1, RIOK2,
Art3, Flad1, CaMKII, pip, PIP4K, CHKov1, Sk2, Naa20B, sqa, Rev1, CG12069, Sms, CG7551, Tak1, Ire1, RabGGTb, bon, CG8534, kdn, CG34056, CG31104, agt, Lk6, CG34057, Argk2,
CG9014, CG32645, CG13360, hyd, Ugt35E1, betaggt-I, SmydA-6, CG30471, Trc8, Mgat1, GstT1, Asator, yip2, Csgalnact, Bub1, Pcyt2, CG42366, Elo68beta, CG14618, Parp1, Kaz, Argk1, Dgkepsilon, Galt, SRPK,
GstD9, Pgant7, Mulk, Glys, rasp, CG8708, Abl, CG3473, CG10344, PIG-Wb, CG3356, Coq2, Nadk1a, Polr1C, AGBE, fj, bond, Sik3, CG17597, ScpX, wts, Drak, HemK1, Ctu2, mtTFB2,
AANATL4, Erk7, Mvk, Gprk1, niki, CG32281, Setd3, Mrm2, Pstk, Ak1, CG2681, Slob, CG31436, Adk3, IKKbeta, CG13369, CG7236, LPCAT, Ate1, Got1, vnc, CG18810, se, CG7656, Aduk,
CASK, Prim1, enok, CG43058, CG4238, Mrgn1, Acat1, stc, Lipt2, CG9962, eff, CG31493, IP3K1, GstE4, Mtap, Pgant35A, CG14615, egh, PIG-Wa, Kcmf1, Ror, CG5342, dnr1, Polr2A, cerv,
Mocs2A, CG2617, CG3534, kkv, ari-1, SMSr, Atg12, Hex-t2, CG8673, CG2004, CG31637, botv, GstD4, Trim9, CG31300, Pli, CG10560, CG12362, Hs3st-B, Tnks, PIG-A, Plod, Polr2E, fray, CG2100,
Atat, Polr3K, Glyp, CG31102, CG8939, Tpst, CG31099, CG33509, Pect, Hgsnat, CG14646, cin, Pgant9, CG18853, Cdk5, Ugt37A1, CG11109, Nmnat, CG4565, Pgant4, Cdk12, mkg-p, Adk1, Gabat, Gyg,
Alg9, Gnmt, Dpck, Polr1D, Roc1b, heix, CG33090, CG12128, Polr3A, hppy, Gpat4, CG11342, CG34375, CG6345, CG8414, Taldo, GstE1, Agpat1, Polr1A, CG14683, Ugt36D1, mmy, CG40045, CG32847, UbcE2M,
inaC, beta4GalNAcTB, Nek2, PolH, CG6550, tn, CG12910, Eogt, SmydA-8, Mtpbeta, CG14739, CG31915, Ube4B, Xxylt, beta4GalT7, Atac2, PIG-G, CG4502, CG12016, CG7156, alpha4GT2, KP78a, Trm1, cbc, l(1)G0196,
Ubr1, CG10947, CG31975, GstE2, Polr2B, Hakai, Agpat2, PolZ1, hrg, Ntmt, HERC2, CG32195, CG33301, slpr, Btk, Alg3, CG33144, eas, Pcmt, Lrrk, Prp19, ChAT, CG3631, Gmppb, CG1894,
CG4907, CG12099, btl, GlcAT-I, CG15914, Ddr, GstO2, GstD11, gek, CG5555, SmydA-3, brn, Coq3, CG5196, CG46385, CG5880, nes, CG42299, RNF220, CROT, CG31288, Ts, Dph1, IP3K2, lok,
CG31097, CG3526, PIG-Z, rdgA, CG16723, Hecw, Cdk7, polo, CG3544, Alg7, CkIalpha, CG33331, gskt, Pmvk, Rchy1, Takl2, sr, dop, Nadk1b, CG7220, I-3, CG2924, CG10183, Ubc2, CG31381,
SmydA-5, Raf, CG5790, CRAT, CG17698, GstZ2, CG11899, S6kII, CG3337, Pi4KIIIalpha, Cad96Ca, sxc, ball, Ubc87F, CG33177, CG31751, gwl, CG2218, Art4, CG5644, r, CG15450, CG32944, Traf6, Kpc1,
Ltn1, CG13994, Csas, CG31730, CG9386, CG9395, ham, St2, Sirt7, Dsor1, PhKgamma, SiaT, CG6659, CG18048, sgg, PIG-N, GstE9, Gfat1, CG7137, PIG-M, PKD, GlcAT-S, Alk, CG5265, O-fut2,
mino, CG17287, Nuak, Dhdds, POSH, Spt-I, CG8173, JhI-26, CG5214, CG3008, CG31974, CG13978, CG17807, CG30036, CG4629, CG18609, GstS1, CG11892, GstE11, Polr2I, CG1750, CG11414, sdt, HUWE1, Oat,
Iru, Mul1, UbcE2H, Glyat, Gk2, CG7544, p38c, Hmbs, GstE12, CG8112, meng, CG13658, CG9459, CG18558, sina, CG33511, Pak3, CG31523, CG7376, CG10513, Gapdh2, GstE3, Myt1, Pex12, Pgk,
CG34384, CG5013, Sirt4, Naa60, Cdk1, Ack-like, CG34348, CG6179, trc, nenya, for, CG31683, CG3788, CG12863, tey, fwd, Dgat2, Adk2, Uggt, CG13481, CG3038, CG32939, CG14721, por, ninaC,
CG13344, rumi, Nse1, CG10761, Mgat4a, Ube4A, CG17991, Trf4-1, Rnf146, CG9485, Ugt303B3, Mettl2, Hmgs, Nadk2, qjt, CG8419, Shmt, PGS1, Ugt35E2, Tao, speck, CG11878, Cpes, FER, mof,
wisp, PIP5K59B, CG9550, CG14204, Hs2st, Dolk, Gfat2, Ak2, Rnmt, elgi, CG1946, Mps1, CG11594, Ugt50B3, Rfk, mei-P26, CG17528, CG9497, Alg10, Icmt, Bruce, GstD8, Pka-C1, Ugt37E1, Gcn5,
shams, Pfk, Dyrk2, CG15155, Cbl, CG6830, CG10584, CG3552, Naa30A, muc, Alg12, GstD7, Taz, CG12279, Art9, CG9010, GlcAT-P, mura, snky, wnd, ttv, CG1317, lace, CG6168, Smyd4-3,
G9a, xit, Art2, Gcn2, Gnptab, app, CG13937, GstE6, CG2906, CG6330, CG2991, CG10254, GstT2, CG1239, Pgant8, Ugt304A1, Diap2, CG33230, CG10909, SmydA-4, CG31807, CG31370, nopo, CG18542, Ubc6,
CG34451, CG5347, bin3, TfIIB, cGlr2, Vps11, Mettl3, CG33120, Pgant5, AMPKalpha, CG31139, aft, CG3119, Cmpk, Dtwd2, Ugt35A1, Elo68alpha, CG9222, cdi, CG18858, Polr2K, Tip60, CG3527, wol, CG12715,
Prat, CG14435, hpo, PEK, SAK, CG5326, drd, CG33110, Adck1, Ip6k, Tlk, Atg10, S6KL, CG6321, E(z), Ugt35D1, Egfr, Akt, cGlr1, CG18661, Sirt2, CG1640, CG18596, sordd1, CG11360,
kri, CG13126, Chs2, gzl, Mgat4b, hep, Atg5, Gapdh1, PNPase, Set2, CG34195, Tmtc3, Rabex-5, Ube3a, Gart, alpha4GT1, CG5823, Topors, PIG-V, CG4338, Bcat, mei-41, Tgs1, CG7920, CG31743,
hop, Pcyt1, CG44271, Trmt61, puml, CG8036, tw, Gba1b, CG15286, Ugt316A1, CLS, CG2975, GckIII, ben, Atg1, CG11384, CG30037, mus302, Pk34A, eco, Tssk, Ugt303B1, Rnf11, Mt2, UGP,
Eip63E, tna, St3, Pi3K59F, Alg2, Pgant6, Agps, CG11837, CG13442, Fnta, CG1407, Hex-A, Src42A, CG10559, Coq8, Alg1, CG9147, Pkc53E, qless, Nak, Pkn, Pink1, Smurf, Mnat9, Hmt4-20,
put, Tps1, InR, CG11889, CG13813, Ugt37C2, fab1, HemK2, roq, Ufd4, Ugt36A1, CG4325, LIMK1, GstE14, Ugt302C1, SmydA-9, Sam-S, CG12822, l(1)G0020, GstT3, CG8067, egg, Ipk1, CG1074, CG17019,
tkv, CG9541, CG31087, Pi3K92E, CG11811, CG13029, CG11353, p38b, elfless, CG12170, Ugt36E1, fid, CG14024, par-1, lic, MTPAP, Src64B, Dph2, Hip14, CG3277, Ugt302E1, Prps, CG8545, PyK, Pgant3,
CG3253, AANATL2, Sce, CG10621, Cisd2, l(2)k01209, Amyrel, Elp3, CG9154, Elovl7, GstD5, sotv, CG14219, Nrk, beta3GalTII, lky, Pvr, CG9171, FASN3, CG17030, Alg13, CG8141, Tpt, Hen1, Fak,
CG17010, Smyd4-2, GstO3, CG8668, Roc1a, Ugt35B1, Polr2L, CG2938, Stt3B, CG17721, CG42300, trx, Art7, CG9447, Lpt, Wee1, CG33510, sff, Dph5, Csk, Tcs3, babo, NANS, CG31248, Art1,
CkIIalpha, Pdk, Haspin, Hipk, oxt, nmo, QC, CG6660, CG31141, Ask1, Trm7-34, CG7747, CG11596, grp, Sk1, CG3655, pll, BubR1, CG2574, Gprk2, Cdc2rk, Ugt303A1, fs(1)h, Hat1, O-fut1,
CG5892, Rok, Su(dx), Nup358, frj, Pgant2, CG15814, Bhmt, Dnz1, msps, Mgat2, Tg, tbrd-1, Tmtc1, Su(var)3-9, Gcat, Srpk79D, AANATL3, Trf4-2, ash1, Polr2C, Takl1, CG10514, Nfs1, Tango14,
CG5126, MAPk-Ak2, dor, CG9886, CG12990, PolrMT, Strn-Mlck, CG17075, mbt, CG7694, Hex-C, Flad2, Gnpat, Fpps, Tcs1, PolI, Mettl5, Prat2, AgmNAT, sax, Polr2J, sordd2, CG10000, Hs3st-A, Ugt37D1,
CG10862, CG5339, CG4045, Pex10, Diap1, St1, nonC, CG5122, PNKP, GstE8, S6k, Ugt307A1, CG17717, sinah, Agxt, GstE7, CG6650, Pex2, CG31115, CG2006, PolQ, Agpat4, CG11241, nmdyn-D6, pkm,
CG17197, CG3808, Uck, GstE10, Vps15, rswl, CG33964, CG11089, Polr1H, Chpf, P5CS, eloF, Lipt1, Aprt, aPKC, Tcs4, Ak6, Mkk4, PIG-B, Tmtc2, CG12147, GalT1, CG13659, Ugt49B2, schlank,
bbc, temp, Mettl4, CG7094, CG4956, Sirt1, CG16904, CG6834, PIG-K, Mekk1, CG17681, CG4676, Doa, CG9109, mnb, CG5334, CG9855, narya, poe, CG5757, PolE1, Herc4, Mocs2B, Nagk, Tie,
Pkc98E, CG2577, CG16781, Wnk, htl, NSD, wit, Ugt49B1, Sirt6, Roc2, CG14983, Smyd5, SCOT, Pka-C2, Alg11, Cnot4, Pgant1, Cdk8, Ufc1, Mgat3, isoQC, park, HDAC4, bt, CG17198,
fu, Pask, Smyd3, CG31776, mdlc, Ret, SmydA-7, CG12477, CG16898, Mos, Ugt317A1, Snrk, CG10550, PolD1, CG11893, Nedd4, bsk, CG18765, bsd, Ubc84D, PolA1, CG15483, Ack, CG33116, Patsas,
Coq5, LUBEL, CG2201, JIL-1, Set1, Polr3B, CG2983, Sik2, Ppat-Dpck, Nsun2, KP78b, Mgstl, CG4210, rl, Stt3A, GstZ1, CG2614, CG17196, CG10877, FucTA, Cox10, mTor, C1GalTA, Ufl1, CG6908,
csul, msn, Gnpnat, sktl, CG32152, Tailor, Art8, awd, FucT6, AANATL6, Sou, sfl, CG34452, CG32413, oys, AANATL7, nej, CG14100, Atg3, CG15543, Fib, CG4839, vih, CG4483, CG11149,
Pkg21D, Gld2, CG17224, Ipk2, Su(var)2-10, THG, gish, Pi3K68D, tgy, Taf1, sti, GstE13, SecS, qm, Pss, Sps2, Pdxk, aurA, Las, CG5783, CG4576, CG6923, Dyrk3, mRNA-cap, Smyd4-4,
Ugt305A1, ksr, CG31380, dnk, Gk1, CG11357, GstD2, CG7149, CG31140, gpp, whd, Ugt49C1, CG3894, rt, CG33337, Ugt35C1, trr, aurB, CG42329, CG11891, St4, Kyat, RabGGTa, Acat2, dx,
CG13325, Cerk, Ak3, ATPCL, Polr2F, Dgk, Cdc7, Pdk1, Fntb, Fancl, Pi4KIIalpha, CG14314, CG9498, Ugt36F1, SpdS, CG32099, CG10182, CG5440, Ugt37A2, CG15628, Ugt303B2, CaMKI, CG17726, CG10916, aux,
Ugt37A3, IKKepsilon, CG7328, p38a, CG31835, CG2794, Ubc10, Slik, Naa40, Alas, CG17707, CG31642, Ctu1, Pka-C3, Dpm1, AANATL5, mal, Nsun5, Eph, Baldspot, CG6415, Art6, Ugt37B1, r-l, CG6800,
Polr2H, Polr1B, Cdk2, Mkrn1, CG14205, Pak, Tat, Hs6st, CG1941, FASN1, GstD1, CPT2, CG4945, CG9643, Naa20A, GstO1, Trm7-32, Galk, Neurl4, Naa30B, CG15141, CG3021, CG33552, Got2, CG30008,
png, neur, lwr, Pits, dlg1, GstE5, Ugt37C1, STUB1, CG7889, CG31098, CG9961, Bre1, CG33178, CG4080, Chsy, msl-2, CG18128, dco, gfzf, Pdss2, PIG-O, sip3, Pkcdelta, tor, mib2,
Ubc7, PolG1, sev, lmgA, Papss, tefu, CG17821, Gba1a, CG1227, CG17195, Tcs5, CG7326, Shark, chm, RIOK1, CG13605, mdy, CG4546, beta4GalNAcTA, Pis, CG31522, CG8314, CG9259, Tgt, Naa80,
CG8565, Pfrx, fbl, gol, Adck5, gny, beg, CG17329, Parp16, CG10177, CG12560, CG14740, GlcT, vilya, l(2)10685, ari-2, CG10553, mib1, Cdk9, Dbct, CG31145, CG17219, fng, CG30274, otk,
Uba4, Nmt, CG6790, Tmtc4, CG10903, Lkb1, ctrip, SmydA-2, CG17375, mtTFB1, GstD10, snama, CG5087, CG16758, CHKov2, CG34308, CG42585, san, Ykt6, Cds, FASN2, Ubr3, Fic, SmydA-1

Oxidoreductases (OXR) (556):
Acox57D-p, GstD11, Mco1, Egm, CG7601, CG17121, Cyp311a1, CG4770, Cyp49a1, Prx1, Cyp6d5, CG9747, Tdh, CG12766, Kdm4B, CG9519, Gapdh2, PH4alphaSG1, CG7460, CG10097, L2HGDH, Grx3, Prx3, nvd, Cyp4p3,
Cyp6t1, CG4586, CG6144, GstS1, Sodh1, Gtpx, FarO, se, CG42376, Coq6, Cyp309a2, Cpr, CG8032, P5cr, CG31524, SdhBL, GstD2, CG10814, Prx6c, CG5235, Cyp4d1, JMJD4, Dus2, Fdh, CG10748,
LKRSDH, CtBP, Sc2, Cyp4g1, Cyp9h1, Cyp316a1, Cyp4ae1, Fmo-1, CG9698, phtm, Cyp4e2, Cyp9c1, Pdha, Dus3, T3dh, CG4872, ARY, Kdm3, CG12171, CG30491, Gpdh2, CG10962, sro, Iyd, CG10337,
Antdh, CG9471, JMJD6, Cyp313a5, CG5065, PH4alphaNE1, CG31674, TrxT, Cyp6a18, Mical, CG4199, hgo, MsrA, Sod1, Drat, CG31546, Cyp28d2, Prx2, Rsod, CG31013, Cyp301a1, Pyroxd1, CG9503, Cyp12d1-p, Sesn,
CG17199, CG3699, nemy, Tbh, CG3902, CG3609, Gmer, Cyp6a17, Tet, Mtpalpha, Cyp4ac1, CG33177, CG14331, CG7675, Cyp18a1, SelT, ple, AIF, Akr1B, Sptr, CG7724, CG1544, Qsox3, bb8, CG9514,
CG15864, scu, AOX2, Cyp12a4, CG45065, CG15343, CG7950, Irc, Cyp310a1, CG4860, Cyt-b5-r, Cyp6a2, CG1236, GstD8, Cyp12b2, GstD1, D2hgdh, shps, CG13280, PH4alphaNE2, Nos, Cyp313a2, Men-b, Aldh7A1, Mdh2,
CG7024, Cyp6w1, ninaG, Dhpr, Plod, CG13334, CG31673, CG5653, CG7848, CG10165, Alr, DJ-1alpha, Cyp313b1, CG33178, AOX1, CG10561, Dhrs4, Cyp6u1, CG9360, Cyp305a1, CG4020, Kdm4A, CG31809, Cyp4c3, Hpd,
Mco4, CG4009, Su(var)3-3, CG34342, Cyp313a1, Cbs, sud1, rdhB, Daao1, Ssadh, CG10638, cysu, CG11162, Cyp313a4, CG40486, Adi1, Cyp9b1, Ldh, CG30053, SdhCL, dhd, slgA, CG8517, CG31344, Hmgcr,
CG8630, Fa2h, CG7322, CG7966, CG32026, CG12896, P5CDh1, Marc, CG15629, CG8993, Cyp308a1, PH4alphaSG2, CG10211, GILT1, firl, CG18814, Cyp4d2, CG42331, Eo, CG3803, CG1441, Pxd, v, AlkB, ninaB,
Qsox1, HSPBAP1, Cyp6v1, CG4842, Ldsdh1, CG4036, Cyp4d8, Loxl1, Grx5, Cyp4aa1, CG13473, Had1, CG6012, CG18808, Cyp9f2, dib, GILT2, CG2211, Mcad, Daao2, Cyp4ac2, GstE7, ras, Cyp6a9, CG3842,
Cyp313a3, CG31021, CG3483, CG7737, Ppox, Fer1HCH, NO66, Gld, CG9331, Loxl2, Etf-QO, GstT3, CG9522, P5CS, glob1, CG6638, fh, CG10863, CG11257, Cat, Desat2, Pxn, CG9674, Gpdh1, cl,
CG4174, CG10512, CG6142, Gpo2, CG9518, wat, CG17896, PH4alphaPV, Coq7, CG3301, Tmlh, Qsox4, Aldh-III, Cyp303a1, Cyp6d2, Cyp12c1, Menl-2, Cyp4d14, Cyp6a23, Prx6b, CG18231, Cyp4e3, Kua, Idh3a, Hn,
CG9150, GstE6, Fer3HCH, CG6287, pug, Gpo3, Menl-1, CG11007, CG9265, dj-1beta, Sodh2, CG31075, CG32201, GstT2, CG13284, Cyp28c1, Prx4, CG30275, Dhfr, Vkor, Cyp28a5, Cyp6a22, CG7840, CG6034, Sardh,
Nox, Cyp6a13, SdhAL, CG15539, PH4alphaEFB, SdhA, CG15531, Hk, Fbp2, CG18233, Pdh, Cyp6a21, Dus4, Tmx3, CG5493, GstO1, Dhod, Fmo-2, Cyp4p2, Miox, Trhn, CG3592, Srx, CG12398, Adh,
JMJD5, CG5554, Gdh, CG12224, CG17544, CG10749, CG8306, Kdm5, shop, CG15093, Prx6a, Fad2, stw, CG17562, CG9010, CG11828, fiz, Had2, Cyp28d1, Uro, cd, GstT1, CG34345, Cyp309a1, CG2070,
AOX4, AOX3, CG8888, Cyp4d21, CG18547, CG17560, Cyp12d1-d, Cyp4ac3, ry, CG5321, Cyp6a19, Asph, CatB, CG10096, Coa7, Trx2, CG31549, Ogdh, SdhD, Cyp318a1, CG2065, CG31810, Gpdh3, Dus1, CG30427,
Cyp312a1, Clic, BckdhB, CG9547, Duox, cn, CG17221, Desat1, Phm, CG1998, ifc, Pxt, Coprox, spok, Rdh1, CG8665, CG17928, Sqor, Cyp317a1, Mfe2, PPO1, Kdsr, PPO2, Hao, Sod3,
CG3603, CG7484, SdhC, Qsox2, Cyp4g15, SdhB, CG10600, CG11200, PPO3, su(r), Cyp4e1, CG13833, Trxr1, ACOX1, Pgd, CG8303, Zw, CG14893, Cyp12a5, P5CDh2, Cyp4ad1, CG16935, CG31937, CG2336, GstE10,
CG13667, Sgp, CG9521, Mco3, Gapdh1, CG7914, Acox57D-d, Acadvl, P5cr-2, CG1275, CG33791, Arc42, nero, RnrS, CG13078, shd, CG12539, sad, dare, CG9427, CG12116, Cyp9b2, CG12268, Sod2, Cyp6t3,
CG32199, CG18234, Ho, CG13077, CG31473, Trxr2, CG40485, CG9512, PH4alphaNE3, GstO3, Grx1, Cyp6g1, GstO2, Dld, CG30022, CG8757, Prx5, CG2767, Utx, Cyp4s3, CG18749, Aldh, CG7049, Cyp6a20, spo,
Cyp6a14, CG3397, CG15717, CG14882, CG3939, Cyp6a8, spidey, CG9743, naz, Cyp12e1, Mdh1, Phyhd1, Kdm2, Mgstl, CG41378, Hph, sni, CG8399, Idh, Acox3, Men, Nmdmc, CG31548, Cyp6g2, CG3597,
Cyp304a1, CG10700, RnrL, Txl, Gpo1, CG6083, CG7550, Pdhb, CG30495, Grx1t, sgl, olf413, CG31371, PH4alphaMP, CG4511, BckdhA, CG31016, SelR, Cyp4d20, CG9436, Cyp6d4, GILT3, CG7560, Ero1L, CG14630,
sgll, Gpxl, JMJD7, CG3999, CG5946, Cyp4p1

Isomerases (ISO) (249):
abs, ais, Amacr, armi, ath, bel, Blm, BoYb, Brr2, btv, CaBP1, cana, CG10029, CG10077, CG10333, CG10467, CG10793, CG10907, CG11334, CG11403, CG11777, CG11858, CG14443, CG14715, CG15767,
CG1582, CG17266, CG18132, CG1847, CG2104, CG2852, CG30350, CG3045, CG31368, CG32236, CG3225, CG32344, CG32444, CG32533, CG32845, CG33177, CG33178, CG3339, CG34140, CG3492, CG3511, CG4592, CG4594, CG4598, CG5071,
CG5800, CG5808, CG6204, CG6418, CG6701, CG7483, CG7724, CG7747, CG7768, CG7849, CG7878, CG8509, CG8611, CG8915, CG9008, CG9143, CG9302, CG9577, CG9630, ck, cmet, cos, Cyp1, cyp33, Cyp40,
Cypl, Dbp21E2, Dbp45A, Dbp73D, Dbp80, Dci, Ddx1, Ddx56, Dhc1, Dhc16F, Dhc36C, Dhc62B, Dhc64C, Dhc93AB, Dhc98D, Dhx15, didum, Dna2, Dnah3, dod, dpa, eIF4A, ERp44, ERp60, Fancm,
Fign, Fkbp12, Fkbp14, Fkbp39, Fkbp59, Gale, Gem3, Gip, Gmer, GstE14, GstS1, GstZ1, GstZ2, hay, Hel25E, Helz, Hsepi, Idi, Inos, Irbp, jar, kat-60L1, Kat60, Khc, Khc-73,
Kif19A, Kif3C, kl-2, kl-3, kl-5, Klp10A, Klp31E, Klp3A, Klp54D, Klp59C, Klp59D, Klp61F, Klp64D, Klp67A, Klp68D, Klp98A, kz, l(2)37Cb, mahe, Marcal1, Mcm2, Mcm3, Mcm5, Mcm6, Mcm7,
me31B, mei-W68, Mgstl, Mhc, mle, Moca-cyp, Mov10, Mpi, mtDNA-helicase, Mtr4, mus301, Myo10A, Myo28B1, Myo31DF, Myo61F, Myo81F, Myo95E, Naxe, ncd, neb, ninaA, ninaC, nod, Nop60B, nst,
obe, p23, pav, Pdi, pea, Pgi, Pglym78, Pglym87, Pgm1, Pgm2a, Pgm2b, Pif1, pit, Pmm2, PolQ, pont, Prp16, Prp5, prtp, pths, Ptpa, Pus1, Pus10, Pus7, Qsox1,
Qsox2, Qsox3, Qsox4, rec, RecQ4, RecQ5, rept, Rhau, rin, RluA-1, RluA-2, Rm62, Rpe, Rpi, Rpt1, Rpt2, Rpt3, Rpt3R, Rpt4, Rpt4R, Rpt5, Rpt6, Rpt6R, Rs1, Rtel1,
Setx, shu, SoYb, spas, spn-E, Srr, Su(P), sub, Suv3, Top1, Top2, Top3alpha, Top3beta, Tpi, tst, unc-104, Upf1, vas, Xpd, yellow-f, yellow-f2, yellow-h, zda, zip

Lyases (LYA) (132):
ACXE, Cbs, Odc1, Hdc, GC, CG11134, Mfe2, Hacl, Paics, Gyc32E, CAH3, Fum4, Shmt, CG8778, CG1486, Argl, CAHbeta, CAH15, CG2540, rut, CG14881, SamDC, Cchl, Coq4, AlkB,
Srr, Gycbeta100B, CG2811, CG10738, mAcon1, CG10365, Ac78C, Gyc88E, CAH8, Echs1, pr, CG31183, Hacd1, Fum2, Pbgs, ACXB, b, Irp-1B, Gmd, Tsen2, Dera, Cth, ACXC, mAcon2, Uros1,
Sply, Hmgcl, Glo1, CG32305, Adsl, phr, Mocs1, CG2794, Ogg1, Gyc76C, CG8745, Ppcdc, Gyc89Da, Pal2, CG34357, CG43373, FeCH, HIPP1, amd, Ac3, RNaseX25, CG6984, CAH2, Odc2, CG4306,
Urod, ACXA, CG33958, Ac13E, CARPA, Mvd, Tdc2, CAH7, CAH9, CAH4, Nthl1, RpS3, Pal1, r-l, CG5618, Gyc89Db, CAH1, CG3216, Gycalpha99B, CG32301, CG5793, Pcd, CAH13, Fum1, CAH6,
CAH16, CARPB, Hacd2, Tina-1, Irbp, Ddc, Irp-1A, Kyat, Gad1, Cyp4g1, Eno, CG10184, Mtpalpha, Pepck2, Pepck1, phr6-4, Pisd, CAH14, Naxd, Ald1, CG42637, Uxs, GstD1, Uros2, Fum3,
Tsen34, Ac76E, CAH5, Tdc1, CG32196, ACXD, PolQ

Translocases (TRNL) (107):
- Abca3 (ATP binding cassette subfamily A member 3)
